phosphoribosyl-AMP cyclohydrolase activity
Pseudomonas aeruginosa PAO1, Gene Ontology annotations

Catalysis of the reaction: 1-(5-phosphonatoribosyl)-5'-AMP + H2O = 1-(5-phosphoribosyl)-5-[(5-phosphoribosylamino)methylideneamino]imidazole-4-carboxamide.

Identifier: GO:0004635
Parent terms: is a cyclohydrolase activity
Aspect: molecular function
Evidence codes: IBA biological aspect of ancestor; IEA electronic annotation

Genes annotated directly (2):
- hisE (phosphoribosyl-ATP pyrophosphatase): enables, IBA
- hisI (phosphoribosyl-AMP cyclohydrolase): enables, IEA; IBA
